HSF2 (heat shock transcription factor 2)
Homo sapiens, ChEA3 tissue library, innate immunity

Content: genes co-expressed with the factor in samples of this tissue

Co-expressed genes (300):
FBXO3, KLHL23, SMC3, RSF1, RABGAP1, LSM14A, WASF1, PREPL, JAM3, TRIM37, HNRNPDL, RAD17, ZNF711, PTPN21, YLPM1, PNN, GET1, HMGN1, CDK5R1, UBFD1, TNKS, ELAVL3, OGA, MATR3, RCN2,
ZMYND11, TCEAL7, YWHAE, ZNF300, TMTC4, PARD3, NGRN, NAP1L1, SNAP91, IRS1, ZNF536, LRCH2, UNC119B, ATRX, CASD1, SETBP1, YES1, ZFYVE9, MYO5B, EN2, FBXO11, SLC25A4, AXIN2, NCAM2, CADM2,
ZNF532, TP53BP1, TOX3, FSTL5, SET, SKA2, SH3BGRL2, MEX3B, FUBP3, ZMYM2, NOL4, KDM5B, PPFIA3, EPHA4, EFCAB7, GNAZ, ARHGAP39, DZIP1, PPIG, HNRNPA2B1, PCDH17, FAM184A, CCDC181, USP31, SLAIN1,
PAX3, GPRASP2, FAM171B, FHL1, WNK3, FAM171A1, CLIP3, PDZRN3, ZDBF2, GSPT2, TERF2IP, ATAD1, MAGED4B, MAP9, RUFY3, MRFAP1L1, TUSC3, DLG3, MSL1, HLTF, SCHIP1, FAM168B, SGCE, LUC7L2, IRX2,
NUCLEOLIN, KIF3A, SEC61A2, DACH1, TCAF1, KIF21A, SCN8A, SYBU, NUDT11, SV2A, SMARCA1, NAP1L3, PAFAH1B1, GRIA4, YAP1, DHX40, PHF21B, TRPC1, MID1, PPP2R5E, MLF1, VANGL2, CPE, CACHD1, MAGI1,
LRP6, KCNJ4, HTATSF1, NYAP1, SERINC1, IDS, PCDH7, SLC8A2, MPP2, CASK, TSPAN6, DTNA, SULT4A1, PCDH10, SCRN1, MAGI2, KDM3A, GAREM1, PEG3, SGCB, ABI2, ZIC2, PSD2, TSPYL4, TMEM14A,
UBE3A, TEAD1, CDH2, RALYL, CRISPLD1, RBFOX2, USP47, NAPB, NPAS3, BCL11B, FAT3, PRKAA2, RFX4, CFDP1, EPHA7, MAGEF1, GRIA3, PPP1R3C, GPM6B, CEBPG, PCDHA6, GALNT13, NRG3, PCDHA11, RP11-114H7.1,
SOX11, TSPAN5, FEZ1, NOVA1, CBX1, PAIP2B, ZIC1, LRRN3, ZNF608, PPFIA2, NUDT3, ELAVL2, SLC12A2, ADGRA3, RCOR2, TMEM200C, FYN, SOBP, GOLGA2P10, ANKRD13C, CXADR, PURG, KIAA0408, CD24, DLG5,
POU3F3, SPTBN1, SOX9, MAP6, IL17D, DDAH1, EPB41L4B, DLG2, PARP2, ALKBH5, GLI3, PFN2, FNBP1L, BEX2, RFX3, NFYB, CERS1, NUDCD2, NREP, DYNLL2, SYT11, CTNND2, SYT16, NOVA2, PIK3R3,
DNALI1, WNT3, DACT1, MYH10, USP22, ZNF827, ADGRB3, SERTAD4, SEPTIN7, RP3-403A15.5, ANKRD50, RUNX1T1, HDAC2, CRMP1, POU4F1, RP11-618P17.4, CASTOR3P, WLS, NLGN4X, DENND5B, SEC63, SLC35F1, RBM24, IFT54, PTPRD,
SCN3B, NSD3, NMNAT2, OBI1, ASXL3, RAB6B, DZIP3, GREB1L, HNRNPH1, KIF5C, MEX3A, ESF1, NBEA, GPRASP1, TMEM47, NEO1, HABP4, FAXC, ARFGEF3, CAP2, GRIK5, ST8SIA1, PAK3, RGMB, MORN4,
HSDL1, CDC42BPA, DPP10, KCTD3, ATCAY, PRICKLE2, MAPK10, DYNC1LI2, SERBP1, NAP1L2, PTPN11, IFT81, WDR19, TMEM178B, CDKN1B, RP11-382A20.3, IRX5, PSIP1, TUBB2B, IGDCC4, MARK1, CBY1, TJP1, NFIB, SEMA6A
